Organism: Danio rerio
Source: Alliance of Genome Resources disease annotations
Evidence codes: IEA electronic annotation

Associated genes (2):
- dvl1a (dishevelled segment polarity protein 1a): implicated via orthology, IEA based on DVL1 (Hsa)
- dvl1b (dishevelled segment polarity protein 1b): implicated via orthology, IEA based on DVL1 (Hsa)

Disease: autosomal dominant Robinow syndrome 2
A Robinow syndrome characterized by autosomal dominant inheritance of mesomelic limb shortening, genital hypoplasia, and distinctive facial features that has material basis in heterozygous mutation in the DVL1 gene on chromosome 1p36.
Identifier: DOID:0060765
Synonyms: DRS2; DVL1-RELATED CONDITION
Parent terms: is a autosomal dominant disease; is a Robinow syndrome
